beta-mannosidosis
Caenorhabditis elegans, Alliance of Genome Resources disease annotations

A lysosomal storage disease that has material basis in deficiency of the beta-A-manosidase enzyme resulting in the disruption of N-linked glycoprotein oligosaccharide catabolism.

Identifier: DOID:3633
Synonyms: BETA-D-MANNOSIDOSIS; beta-mannosidase deficiencies; beta Mannosidase Deficiency; beta-Mannosidoses; Lysosomal beta A Mannosidosis; Lysosomal beta-Mannosidase Deficiencies
Parent terms: is a lysosomal storage disease; is a Mannosidase Deficiency Diseases
Evidence codes: IEA electronic annotation

Associated genes (1):
- C33G3.4 (putative beta-mannosidase): implicated via orthology, IEA based on MANBA (Hsa), Manba (Mmu)
